Gene list: Breast Carcinoma (part 1 of 2)
Species: Homo sapiens
Database: Harmonizome dataset DisGeNET Gene-Disease Associations
Description: Tumors or cancer of the human BREAST.. A carcinoma arising from the breast, most commonly the terminal ductal-lobular unit. It is the most common malignant tumor in females. Risk factors include country of birth, family history, menstrual and reproductive history, fibrocystic disease and epithelial hyperplasia, exogenous estrogens, contraceptive agents, and ionizing radiation. The vast majority of breast carcinomas are adenocarcinomas (ductal or lobular). Breast carcinoma spreads by direct invasion, by the lymphatic route, and by the blood vessel route. The most common site of lymph node involvement is the axilla.|A carcinoma arising from the breast, most commonly the terminal ductal-lobular unit. It is the most common malignant tumor in females. Risk factors include country of birth, family history, menstrual and reproductive history, fibrocystic disease and epithelial hyperplasia, exogenous estrogens, contraceptive agents, and ionizing radiation. The vast majority of breast carcinomas are adenocarcinomas (ductal or lobular). Breast carcinoma spreads by direct invasion, by the lymphatic route, and by the blood vessel route. The most common site of lymph node involvement is the axilla.|A carcinoma that derives_from breast tissue.|Cancer of the human MAMMARY GLAND.|Tumor or cancer of the human MAMMARY GLAND.|A carcinoma that originates from breast tissue. (Experimental Factor Ontology, EFO_0000305)
Link: https://www.disgenet.org/browser/0/1/0/C0678222
Set type: disease
Association: gene-disease associations curated from genetic association studies
Measurement: genetic association by data aggregation from genome-wide association and other genetic association studies

Genes (5966):
A1CF, A2ML1, AADAC, AAGAB, AAMP, AANAT, AARS1, AATF, ABCA1, ABCA4, ABCA8, ABCB1, ABCB10, ABCB11, ABCB4, ABCB5, ABCB6, ABCB7, ABCC1, ABCC10, ABCC11, ABCC12, ABCC2, ABCC3, ABCC4,
ABCC5, ABCC8, ABCD2, ABCE1, ABCF1, ABCG1, ABCG2, ABHD14B, ABI1, ABI2, ABL1, ABL2, ABO, ABR, ABRAXAS1, ACACA, ACAD8, ACADM, ACADSB, ACAT2, ACBD3, ACCS, ACE, ACE2, ACHE,
ACKR1, ACKR2, ACKR3, ACKR4, ACKR5, ACLY, ACO2, ACOT7, ACOX2, ACP1, ACP3, ACP5, ACR, ACSBG1, ACSL1, ACSL4, ACSL5, ACSM3, ACSS2, ACTA1, ACTA2, ACTB, ACTBL2, ACTC1, ACTG1,
ACTG2, ACTL8, ACTN1, ACTN4, ACTR1B, ACTR2, ACTRT1, ACVR1, ACVR1B, ACVR1C, ACVR2A, ACVR2B, ACVRL1, ACYP2, ADA, ADAM10, ADAM11, ADAM12, ADAM15, ADAM17, ADAM22, ADAM23, ADAM28, ADAM29, ADAM30,
ADAM33, ADAM8, ADAM9, ADAMTS1, ADAMTS12, ADAMTS15, ADAMTS17, ADAMTS18, ADAMTS2, ADAMTS3, ADAMTS4, ADAMTS5, ADAMTS6, ADAMTS8, ADAMTS9, ADAR, ADARB1, ADCY3, ADCY4, ADCY8, ADCY9, ADCYAP1R1, ADGRE2, ADGRE5, ADGRF5,
ADGRL2, ADGRL3, ADH1B, ADH1C, ADH5, ADHFE1, ADIPOQ, ADIPOR1, ADIPOR2, ADM, ADORA1, ADORA2B, ADRA1A, ADRA1D, ADRA2A, ADRA2B, ADRA2C, ADRB1, ADRB2, ADRB3, ADRM1, ADSS1, AEBP1, AFAP1, AFAP1L2,
AFDN, AFF3, AFM, AFP, AGBL2, AGER, AGFG1, AGK, AGO2, AGO3, AGO4, AGR2, AGR3, AGT, AGTR1, AGTR2, AHCY, AHNAK, AHR, AHRR, AHSA1, AHSG, AICDA, AIF1, AIF1L,
AIFM1, AIFM3, AIM2, AIMP2, AIRE, AIRIM, AJAP1, AK4, AK6, AKAP1, AKAP10, AKAP12, AKAP13, AKAP3, AKAP4, AKAP8, AKAP9, AKIP1, AKR1A1, AKR1B1, AKR1B10, AKR1C1, AKR1C2, AKR1C3, AKR1C4,
AKT1, AKT1S1, AKT2, AKT3, ALAD, ALB, ALCAM, ALDH1A1, ALDH1A2, ALDH1A3, ALDH1B1, ALDH1L1, ALDH2, ALDH3A1, ALDH7A1, ALDOA, ALG1, ALG2, ALG3, ALK, ALKBH2, ALKBH3, ALKBH5, ALKBH8, ALOX12,
ALOX15, ALOX5, ALOX5AP, ALPI, ALPK1, ALPL, ALPP, ALX1, ALX3, ALX4, AMACR, AMBP, AMBRA1, AMD1, AMELX, AMFR, AMH, AMHR2, AMIGO2, AMOT, AMOTL1, AMPD1, AMPH, ANAPC11, ANAPC4,
ANAPC7, ANG, ANGPT1, ANGPT2, ANGPT4, ANGPTL1, ANGPTL2, ANGPTL4, ANGPTL7, ANK3, ANKHD1, ANKHD1-EIF4EBP3, ANKIB1, ANKK1, ANKLE1, ANKLE2, ANKRD11, ANKRD12, ANKRD30A, ANKRD30BL, ANKRD34A, ANKRD36B, ANKRD44, ANKRD6, ANLN,
ANO1, ANO7, ANP32A, ANP32B, ANP32E, ANPEP, ANTXR1, ANTXR2, ANXA1, ANXA13, ANXA2, ANXA3, ANXA4, ANXA5, ANXA6, ANXA7, AOC1, AOC3, AP1S2, AP2A1, AP2A2, AP2B1, AP3B1, AP4B1, APAF1,
APBA3, APBB1, APBB3, APC, APC2, APCDD1, APCS, APEX1, API5, APIP, APLN, APOA1, APOA4, APOB, APOBEC1, APOBEC3A, APOBEC3A_B, APOBEC3B, APOC3, APOD, APOE, APP, APPBP2, APPL1, APPL2,
APRT, AQP1, AQP10, AQP3, AQP4, AQP5, AQP7, AQP8, AQP9, AR, ARAF, ARAP3, AREG, ARF1, ARF3, ARF4, ARF6, ARFGEF1, ARFGEF2, ARFGEF3, ARGLU1, ARHGAP1, ARHGAP10, ARHGAP11A, ARHGAP15,
ARHGAP17, ARHGAP18, ARHGAP24, ARHGAP26, ARHGAP27, ARHGAP31, ARHGAP5, ARHGAP9, ARHGDIA, ARHGDIB, ARHGDIG, ARHGEF1, ARHGEF11, ARHGEF12, ARHGEF2, ARHGEF28, ARHGEF5, ARHGEF7, ARID1A, ARID1B, ARID3B, ARID4A, ARID4B, ARL11, ARL13B,
ARL17B, ARL2, ARL6IP1, ARL6IP5, ARLN, ARMC8, ARMCX1, ARMH1, ARNT, ARNT2, ARPC1B, ARPC2, ARPIN, ARPP21, ARR3, ARRB1, ARRB2, ARRDC3, ARSA, ARSD, ARSF, ARSI, ARTN, ASAH1, ASAH2B,
ASAP1, ASAP3, ASB6, ASCC1, ASCC2, ASCL1, ASCL2, ASF1A, ASF1B, ASH1L, ASH2L, ASIP, ASL, ASNS, ASPA, ASPH, ASPM, ASRGL1, ASTN2, ASXL1, ASXL2, ASXL3, ATAD1, ATAD2, ATAD2B,
ATAD3A, ATAD3B, ATAD5, ATE1, ATF2, ATF3, ATF4, ATF5, ATF6, ATF7IP, ATG10, ATG12, ATG3, ATG4A, ATG4C, ATG4D, ATG5, ATG7, ATIC, ATL1, ATM, ATN1, ATOX1, ATP1B1, ATP1B2,
ATP2A2, ATP2A3, ATP2B1, ATP2B2, ATP2B3, ATP2B4, ATP2C1, ATP2C2, ATP6AP2, ATP6V0A2, ATP6V1C1, ATP7A, ATP7B, ATR, ATRAID, ATRNL1, ATRX, ATXN1, ATXN2, ATXN3, ATXN3L, ATXN7, ATXN7L3B, AURKA, AURKB,
AURKC, AVP, AXIN1, AXIN2, AXL, AZGP1, AZIN1, AZIN2, AZU1, B2M, B3GALNT2, B3GALT4, B3GAT1, B3GNT1, B4GALT1, BAALC, BAAT, BABAM1, BABAM2, BACE2, BACH1, BAD, BAG1, BAG3, BAIAP2L1,
BAK1, BANP, BAP1, BARD1, BARX2, BASP1, BATF3, BAX, BAZ1B, BBC3, BBS2, BCAM, BCAP31, BCAR1, BCAR3, BCAS1, BCAS2, BCAS3, BCAS4, BCAT1, BCAT2, BCCIP, BCDIN3D, BCHE, BCL10,
BCL11A, BCL2, BCL2A1, BCL2L1, BCL2L10, BCL2L11, BCL2L12, BCL2L2, BCL2L2-PABPN1, BCL3, BCL6, BCL7A, BCL9, BCL9L, BCO1, BCORL1, BCR, BCS1L, BDH1, BDH2, BDKRB1, BDNF, BECN1, BEST1, BEX2,
BGLAP, BGN, BHLHA15, BHLHE22, BHLHE23, BHLHE40, BHLHE41, BHMT, BID, BIK, BIN1, BIRC2, BIRC3, BIRC5, BIRC6, BIVM-ERCC5, BLACAT1, BLCAP, BLID, BLM, BLMH, BLTP1, BLTP2, BLTP3A, BMAL1,
BMAL2, BMF, BMI1, BMP1, BMP10, BMP2, BMP4, BMP5, BMP6, BMP7, BMP8B, BMPR1A, BMPR1B, BMPR2, BNC1, BNIP1, BNIP3, BNIP3L, BOD1, BOK, BPHL, BPY2, BPY2B, BPY2C, BRAF,
BRAP, BRCA1, BRCA2, BRCC3, BRD1, BRD2, BRD3, BRD4, BRD7, BRD8, BRF1, BRF2, BRI3, BRI3BP, BRINP1, BRIP1, BRMS1, BRMS1L, BRS3, BRSK1, BRSK2, BRWD3, BSG, BST2, BTC,
BTD, BTF3, BTG1, BTG2, BTG4, BTK, BTLA, BTN2A1, BTN3A2, BTN3A3, BTRC, BUB1, BUB1B, BUB3, BUD31, BYSL, C10orf143, C10orf88, C10orf90, C11orf65, C12orf75, C1GALT1, C1orf52, C1QA, C1QBP,
C1QL1, C1QL3, C2orf92, C3, C4BPA, C5, C5AR1, CA1, CA10, CA11, CA12, CA13, CA2, CA5A, CA9, CABIN1, CABLES1, CACNA1E, CACNA1G, CACNA1H, CACNA1I, CACNA2D2, CACNA2D3, CACNG2, CACUL1,
CACYBP, CAD, CADM1, CADM4, CALB2, CALCA, CALCR, CALD1, CALM1, CALM2, CALM3, CALML3, CALR, CALU, CAMK1, CAMK1D, CAMK2B, CAMKK2, CAMKMT, CAMLG, CAMP, CAMTA1, CANX, CAP1, CAP2,
CAPG, CAPN1, CAPN2, CAPNS1, CAPRIN1, CARD10, CARD14, CARD8, CARM1, CARMIL3, CARTPT, CASC3, CASD1, CASP1, CASP10, CASP14, CASP2, CASP3, CASP4, CASP5, CASP6, CASP7, CASP8, CASP9, CASR,
CAST, CASZ1, CAT, CATSPERT, CAV1, CAV2, CAVIN2, CAVIN3, CBFA2T2, CBFA2T3, CBFB, CBL, CBLC, CBLL1, CBLL2, CBR1, CBR3, CBS, CBX1, CBX2, CBX3, CBX4, CBX5, CBX6, CBX7,
CBX8, CCAR1, CCAR2, CCBE1, CCDC106, CCDC134, CCDC170, CCDC181, CCDC54, CCDC6, CCDC8, CCDC85A, CCDC88A, CCDC88C, CCHCR1, CCK, CCKBR, CCL1, CCL14, CCL16, CCL17, CCL18, CCL19, CCL2, CCL20,
CCL21, CCL22, CCL25, CCL27, CCL28, CCL3, CCL4, CCL4L1, CCL4L2, CCL5, CCL7, CCL8, CCN1, CCN2, CCN3, CCN4, CCN5, CCN6, CCNA1, CCNA2, CCNB1, CCNB2, CCNC, CCND1, CCND2,
CCND3, CCNE1, CCNE2, CCNF, CCNG1, CCNG2, CCNH, CCNJ, CCNL1, CCR10, CCR2, CCR3, CCR4, CCR5, CCR6, CCR7, CCR9, CCRL2, CCS, CCT2, CCT3, CCT4, CCT5, CCT6A, CD109,
CD14, CD151, CD160, CD163, CD177, CD1A, CD1D, CD200, CD200R1, CD22, CD226, CD24, CD27, CD274, CD276, CD28, CD320, CD33, CD34, CD36, CD38, CD3D, CD40, CD40LG, CD44,
CD46, CD47, CD55, CD59, CD5L, CD6, CD63, CD68, CD69, CD70, CD74, CD80, CD81, CD82, CD83, CD86, CD9, CD99, CDA, CDC14A, CDC20, CDC25A, CDC25B, CDC25C, CDC27,
CDC42, CDC42BPA, CDC42BPB, CDC6, CDC7, CDCA4, CDCA5, CDCA7, CDCA7L, CDCA8, CDCP1, CDH1, CDH11, CDH13, CDH15, CDH17, CDH2, CDH22, CDH23, CDH3, CDH4, CDH5, CDK1, CDK10, CDK11B,
CDK12, CDK14, CDK15, CDK16, CDK18, CDK19, CDK2, CDK2AP1, CDK2AP2, CDK3, CDK4, CDK5, CDK5R1, CDK6, CDK7, CDK8, CDK9, CDKAL1, CDKL1, CDKN1A, CDKN1B, CDKN1C, CDKN2A, CDKN2B, CDKN2C,
CDKN2D, CDKN3, CDO1, CDT1, CDX2, CDYL2, CEACAM1, CEACAM19, CEACAM3, CEACAM5, CEACAM6, CEACAM7, CEACAM8, CEBPA, CEBPB, CEBPD, CEL, CELF2, CELSR2, CEMIP, CEMIP2, CENPA, CENPE, CENPF, CENPH,
CENPI, CENPK, CENPU, CEP131, CEP135, CEP55, CEP57, CEP70, CEP85L, CERK, CERS2, CERS4, CERS6, CERT1, CES2, CETN1, CETP, CFAP20, CFAP97, CFB, CFH, CFHR1, CFI, CFL1, CFL2,
CFLAR, CFP, CFTR, CGA, CGB3, CGB5, CGB8, CGRRF1, CHAC1, CHAF1A, CHAF1B, CHCHD2, CHD1, CHD1L, CHD3, CHD4, CHD5, CHD7, CHD8, CHDH, CHEK1, CHEK2, CHFR, CHGA, CHGB,
CHI3L1, CHI3L2, CHIT1, CHKA, CHL1, CHM, CHMP3, CHORDC1, CHP2, CHPT1, CHRAC1, CHRDL1, CHRNA4, CHRNA5, CHRNA9, CHST11, CHST15, CHST3, CHST9, CHSY1, CHSY3, CHUK, CIAPIN1, CIB1, CIB2,
CIC, CILK1, CIMAP3, CIP2A, CIRBP, CISD1, CISD2, CISH, CIT, CITED1, CITED2, CITED4, CKAP2, CKAP4, CKB, CKS1B, CKS2, CLCA1, CLCA2, CLCA4, CLCN3, CLDN1, CLDN10, CLDN12, CLDN16,
CLDN18, CLDN2, CLDN3, CLDN4, CLDN5, CLDN6, CLDN7, CLDND1, CLEC10A, CLEC14A, CLEC3A, CLEC4D, CLEC4G, CLGN, CLIC1, CLIC3, CLIC4, CLIP1, CLIP2, CLK2, CLN3, CLOCK, CLPTM1L, CLSPN, CLTA,
CLTC, CLU, CLUL1, CMA1, CMC1, CMC2, CMKLR1, CMPK1, CMPK2, CMSS1, CMTM1, CMTR1, CMTR2, CNBP, CNGB1, CNKSR1, CNKSR2, CNMD, CNOT3, CNOT7, CNOT8, CNOT9, CNP, CNR1, CNR2,
CNTD1, CNTN1, CNTN3, CNTN4, CNTNAP1, CNTROB, COASY, COIL, COL10A1, COL11A1, COL11A2, COL12A1, COL14A1, COL15A1, COL18A1, COL1A1, COL4A1, COL4A2, COL4A5, COL5A1, COL7A1, COL8A1, COMMD3-BMI1, COMP, COMT,
COP1, COPS2, COPS5, COPS6, COPS8, CORO1A, CORO1B, CORO1C, CORT, COTL1, COX11, COX4I1, COX5A, COX5B, COX6C, COX7A2L, COX8A, CP, CPA1, CPA4, CPB1, CPB2, CPD, CPEB1, CPEB2,
CPEB4, CPED1, CPM, CPNE3, CPNE5, CPNE7, CPOX, CPQ, CPSF4, CPSF6, CPSF7, CPT1A, CPT1C, CPT2, CPXM1, CR1, CRABP1, CRABP2, CRAT, CRB3, CRCP, CREB1, CREB3, CREB3L1, CREB3L4,
CREB5, CREBBP, CREBZF, CREM, CRH, CRHR1, CRIP1, CRIP2, CRIPTO, CRIPTO3, CRISP2, CRISPLD2, CRK, CRKL, CRLF3, CRLS1, CRMP1, CRP, CRTC2, CRY1, CRY2, CRYAB, CRYL1, CRYZ, CSAG2,
CSAG3, CSE1L, CSF1, CSF1R, CSF2, CSF3, CSGALNACT1, CSH1, CSH2, CSHL1, CSK, CSMD1, CSN1S1, CSNK1D, CSNK1E, CSNK2A1, CSNK2A2, CSNK2B, CSPG4, CSPP1, CSRP2, CSRP3, CST1, CST3, CST6,
CSTA, CSTF1, CT45A1, CT47A1, CT47A10, CT47A11, CT47A12, CT47A2, CT47A3, CT47A4, CT47A5, CT47A6, CT47A7, CT47A8, CT47A9, CT55, CT83, CTAG1A, CTAG1B, CTBP1, CTBP2, CTCF, CTCFL, CTDSP1, CTDSPL,
CTH, CTHRC1, CTLA4, CTNNA1, CTNNA2, CTNNB1, CTNNBIP1, CTNND1, CTNND2, CTR9, CTRL, CTSB, CTSD, CTSG, CTSK, CTSL, CTSO, CTSS, CTSZ, CTTN, CTU1, CTU2, CUEDC1, CUEDC2, CUL1,
CUL2, CUL3, CUL4A, CUL4B, CUL5, CUL9, CUX1, CX3CL1, CX3CR1, CXADR, CXCL1, CXCL10, CXCL12, CXCL13, CXCL14, CXCL16, CXCL17, CXCL2, CXCL3, CXCL5, CXCL8, CXCL9, CXCR1, CXCR2, CXCR3,
CXCR4, CXCR5, CXCR6, CXXC5, CYB5A, CYB5D2, CYB5R3, CYBA, CYBRD1, CYC1, CYCS, CYFIP1, CYFIP2, CYGB, CYLC2, CYLD, CYP11A1, CYP11B1, CYP17A1, CYP19A1, CYP1A1, CYP1A2, CYP1B1, CYP24A1, CYP26A1,
CYP27A1, CYP27B1, CYP2A6, CYP2A7, CYP2B6, CYP2C18, CYP2C19, CYP2C8, CYP2C9, CYP2D6, CYP2D7, CYP2E1, CYP2J2, CYP2S1, CYP2U1, CYP2W1, CYP3A4, CYP3A43, CYP3A5, CYP3A7, CYP3A7-CYP3A51P, CYP4B1, CYP4F11, CYP4F3, CYP4Z1,
CYP7B1, CYSLTR1, CYSLTR2, DAAM1, DAB1, DAB2, DAB2IP, DACH1, DACT1, DACT2, DAG1, DAP, DAP3, DAPK1, DAPK2, DAPK3, DAZ1, DBR1, DBT, DCAF1, DCAF6, DCC, DCD, DCDC2, DCK,
DCLK1, DCLRE1B, DCLRE1C, DCN, DCPS, DCTD, DCTN3, DCTN4, DCTN6, DCX, DDAH1, DDB2, DDC, DDHD2, DDIAS, DDIT3, DDIT4, DDR1, DDR2, DDT, DDX1, DDX10, DDX17, DDX20, DDX21,
DDX3X, DDX5, DDX53, DDX54, DDX56, DECR1, DEF6, DEK, DENR, DEPDC1, DEPDC1B, DEPP1, DERA, DERL1, DERL2, DERL3, DES, DESI1, DFFA, DFFB, DGCR8, DGKA, DHCR24, DHDDS, DHDH,
DHFR, DHODH, DHRS11, DHX32, DHX9, DIABLO, DIAPH3, DICER1, DIO3, DIP2A, DIP2C, DIRAS3, DKC1, DKK1, DKK2, DKK3, DLAT, DLC1, DLD, DLEC1, DLG3, DLG5, DLGAP1, DLK1, DLK2,
DLL1, DLL3, DLL4, DLX2, DLX4, DLX5, DMBT1, DMD, DMP1, DMXL2, DNA2, DNAAF10, DNAAF4, DNAH11, DNAH8, DNAI7, DNAJA3, DNAJB1, DNAJB4, DNAJB6, DNAJC1, DNAJC10, DNAJC12, DNAJC13, DNAJC15,
DNAJC2, DNAJC27, DNAJC3, DNALI1, DNASE1, DND1, DNER, DNM1, DNM1L, DNM2, DNMT1, DNMT3A, DNMT3B, DNMT3L, DNPEP, DOCK1, DOCK11, DOCK3, DOCK4, DOCK8, DOK2, DOK5, DOK6, DOK7, DOP1A,
DOT1L, DPEP1, DPF3, DPP3, DPP4, DPP8, DPT, DPYD, DPYS, DPYSL2, DPYSL3, DRAM1, DRC4, DRD1, DRD2, DRD3, DRD4, DRD5, DRG1, DROSHA, DSC1, DSC2, DSC3, DSE, DSG3,
DSPP, DST, DTL, DTX3, DUOX1, DUOXA1, DUSP1, DUSP10, DUSP16, DUSP2, DUSP22, DUSP23, DUSP4, DUSP5, DUSP6, DUSP7, DUSP8, DUSP9, DVL1, DVL3, DYM, DYNC2H1, DYNC2I2, DYNLL1, DYNLL2,
DYRK1A, DYRK1B, DYRK2, DZIP1, E2F1, E2F2, E2F3, E2F4, E2F5, E2F6, E2F7, E2F8, EBAG9, EBF1, EBF2, EBI3, EBNA1BP2, EBP, ECD, ECE1, ECHDC1, ECHS1, ECM1, ECPAS, ECRG4,
ECT2, EDA, EDA2R, EDAR, EDC4, EDIL3, EDN1, EDN3, EDNRA, EDNRB, EED, EEF1A1, EEF1A2, EEF1B2, EEF1E1, EEF2, EEF2K, EEPD1, EFEMP1, EFEMP2, EFNA1, EFNA2, EFNA3, EFNA5, EFNB2,
EFR3B, EGF, EGFL6, EGFL7, EGFR, EGLN1, EGLN2, EGLN3, EGR1, EGR2, EGR3, EGR4, EHD2, EHMT1, EHMT2, EI24, EID3, EIF1, EIF2A, EIF2AK2, EIF2AK3, EIF2B1, EIF2B2, EIF2B4, EIF2B5,
EIF2S1, EIF2S2, EIF2S3, EIF3A, EIF3C, EIF3D, EIF3E, EIF3G, EIF3H, EIF4A1, EIF4A2, EIF4B, EIF4E, EIF4E2, EIF4E3, EIF4EBP1, EIF4G1, EIF4G2, EIF5A2, EIF6, EIPR1, ELAC2, ELANE, ELAVL1, ELAVL2,
ELF1, ELF3, ELF4, ELF5, ELK1, ELK3, ELK4, ELL, ELN, ELOB, ELOC, ELOF1, ELP1, ELP3, EMB, EMD, EMID1, EMILIN2, EML4, EMP1, EMP2, EMP3, EMSY, EN2, ENAH,
ENG, ENGASE, ENHO, ENO1, ENO2, ENPEP, ENPP1, ENPP2, ENSA, ENTPD3, ENY2, EP300, EPAS1, EPB41, EPB41L2, EPB41L3, EPB41L4B, EPB41L5, EPCAM, EPG5, EPHA1, EPHA10, EPHA2, EPHA3, EPHA4,
EPHA5, EPHA6, EPHA7, EPHB1, EPHB2, EPHB3, EPHB4, EPHB6, EPHX1, EPO, EPOR, EPS15, EPS8, EPSTI1, EPX, ERAL1, ERAS, ERBB2, ERBB3, ERBB4, ERCC1, ERCC2, ERCC3, ERCC4, ERCC5,
ERCC6, ERCC6L, ERG, ERLIN2, ERN1, ERO1A, ERP29, ERRFI1, ERV3-1, ERVW-1, ESPL1, ESR1, ESR2, ESRP1, ESRP2, ESRRA, ESRRB, ESRRG, ESS2, ETF1, ETFA, ETS1, ETS2, ETV1, ETV3,
ETV4, ETV5, ETV6, ETV7, EVI2B, EVL, EWSR1, EXO1, EXOSC6, EXT1, EXT2, EXTL3, EYA1, EYA2, EZH1, EZH2, EZR, F10, F11, F11R, F2, F2R, F2RL1, F2RL3, F3,
F5, F7, F8, F9, FAAH, FABP3, FABP4, FABP5, FABP7, FADD, FADS1, FADS2, FAF1, FAH, FAIM2, FAM107B, FAM133B, FAM13A, FAM171A1, FAM3C, FAM53A, FAN1, FANCA, FANCB, FANCC,
FANCD2, FANCE, FANCF, FANCI, FANCL, FANCM, FAP, FAS, FASLG, FASN, FASTK, FASTKD2, FAT1, FAT4, FBH1, FBL, FBLIM1, FBLN1, FBLN2, FBLN5, FBN1, FBN2, FBP1, FBRS, FBXL13,
FBXL14, FBXL17, FBXL7, FBXO10, FBXO11, FBXO22, FBXO28, FBXO31, FBXO32, FBXO39, FBXO5, FBXO8, FBXW4, FBXW7, FBXW8, FCER1A, FCGR2A, FCGR2B, FCGR3A, FCGR3B, FDXR, FECH, FEN1, FERMT1, FERMT2,
FERMT3, FES, FEZ1, FFAR1, FFAR4, FGA, FGD1, FGD3, FGD4, FGD5, FGF1, FGF10, FGF13, FGF17, FGF18, FGF19, FGF2, FGF21, FGF3, FGF4, FGF5, FGF7, FGF8, FGF9, FGFBP1,
FGFR1, FGFR2, FGFR3, FGFR4, FGFRL1, FGL1, FGR, FH, FHIT, FHL1, FHL2, FHL3, FHL5, FHOD1, FIG4, FILIP1L, FKBP1A, FKBP4, FKBPL, FLACC1, FLCN, FLI1, FLII, FLNA, FLNB,
FLOT1, FLOT2, FLRT2, FLT1, FLT3, FLT3LG, FLT4, FLVCR1, FMO5, FMOD, FMR1, FN1, FNBP1L, FOLH1, FOLR1, FOLR2, FOLR3, FOS, FOSB, FOSL1, FOSL2, FOXA1, FOXA2, FOXC1, FOXC2,
FOXD1, FOXD3, FOXE1, FOXF1, FOXF2, FOXG1, FOXJ1, FOXJ2, FOXK1, FOXK2, FOXL1, FOXM1, FOXN2, FOXN3, FOXN4, FOXO1, FOXO3, FOXO6, FOXP1, FOXP2, FOXP3, FOXP4, FOXQ1, FOXR2, FOXS1,
FPR1, FRAT1, FRK, FRMD4A, FRS2, FRY, FRYL, FRZB, FSBP, FSCN1, FSD1, FSD1L, FSHR, FSIP1, FST, FSTL1, FSTL3, FTH1, FTL, FTO, FUBP1, FUCA1, FUNDC1, FUS, FUT1,
FUT2, FUT3, FUT4, FUT6, FUT8, FXYD3, FXYD5, FYB1, FYN, FZD1, FZD3, FZD4, FZD5, FZD6, FZD7, FZR1, G0S2, G3BP1, G3BP2, G6PC2, G6PD, GAB1, GAB2, GABARAP, GABARAPL1,
GABPA, GABRA3, GABRP, GABRQ, GAD2, GADD45A, GADD45G, GADD45GIP1, GADL1, GAL, GAL3ST1, GALNS, GALNT14, GALNT16, GALNT4, GALNT6, GALNT9, GAPDH, GAREM1, GARS1, GAS1, GAS6, GAS7, GAST, GATA1,
GATA2, GATA3, GATA4, GATA5, GATA6, GATAD2A, GATAD2B, GATD3, GBP1, GBP2, GBX2, GC, GCG, GCLC, GCM2, GCNT2, GCSH, GDE1, GDF1, GDF10, GDF15, GDF2, GDF3, GDF5, GDNF,
GDPD2, GDPD5, GEM, GEMIN2, GEMIN4, GEN1, GFAP, GFM1, GFPT1, GFRA1, GFRA3, GFUS, GGCT, GGH, GGN, GGNBP2, GH1, GHR, GHRH, GHRHR, GHRL, GHSR, GIGYF1, GIGYF2, GINS1,
GINS2, GIP, GIPC1, GIPC2, GIPR, GIT1, GJA1, GJA3, GJA8, GJB1, GJB2, GJB6, GJC2, GKN1, GLA, GLB1, GLCE, GLI1, GLI2, GLI3, GLO1, GLP1R, GLRX3, GLS, GLS2,
GLUD1, GLUL, GLYR1, GM2A, GMNN, GMPR2, GNA11, GNA12, GNA13, GNAI2, GNAO1, GNAQ, GNAS, GNB1, GNB3, GNGT1, GNL3, GNLY, GNMT, GNRH1, GNRHR, GOLGA1, GOLGA2, GOLM1, GOLPH3,
GOLT1A, GOPC, GORASP1, GOSR1, GOT1, GOT2, GP1BA, GPAA1, GPAT2, GPAT3, GPATCH2, GPBAR1, GPC1, GPC3, GPC6, GPD1, GPER1, GPHN, GPI, GPLD1, GPM6B, GPN3, GPNMB, GPR119, GPR132,
GPR151, GPR161, GPR17, GPR19, GPR35, GPR39, GPR42, GPR50, GPR55, GPR68, GPRC5A, GPRC6A, GPSM2, GPT, GPT2, GPX1, GPX2, GPX3, GPX4, GPX6, GPX7, GRAMD1B, GRAP2, GRB14, GRB2,
GRB7, GREB1, GREM1, GRHL1, GRHL2, GRIK2, GRIK3, GRIN1, GRIN3B, GRK2, GRK3, GRK4, GRK5, GRM1, GRM4, GRN, GRP, GRPR, GSDMB, GSDME, GSE1, GSK3B, GSN, GSPT1, GSR,
GSTA1, GSTA2, GSTK1, GSTM1, GSTM2, GSTM3, GSTM4, GSTM5, GSTO1, GSTO2, GSTP1, GSTT1, GSTZ1, GTF2H1, GTF2H2, GTF2H4, GTF2I, GTF3A, GTSE1, GUCY1A2, GUCY1B1, GUCY2D, GUSB, GYPA, GYPB,
GYPE, GZMB, GZMM, H1-0, H1-2, H2AC20, H2AJ, H2AX, H2AZ1, H2BC10, H2BC12, H2BC21, H2BC4, H2BC5, H2BC6, H2BC7, H2BC8, H4C1, H4C11, H4C12, H4C13, H4C14, H4C15, H4C16, H4C2,
H4C3, H4C4, H4C5, H4C6, H4C8, H4C9, H6PD, HABP2, HACD1, HACE1, HADHB, HAGH, HAMP, HAP1, HAPLN3, HAPLN4, HARS1, HAS1, HAS2, HAT1, HAVCR1, HAVCR2, HAX1, HBB, HBEGF,
HBP1, HCAR1, HCAR2, HCAR3, HCLS1, HCN1, HDAC1, HDAC11, HDAC2, HDAC3, HDAC4, HDAC5, HDAC6, HDAC7, HDAC8, HDAC9, HDC, HDDC3, HDGF, HDLBP, HEATR6, HECW1, HELLS, HELQ, HEPACAM,
HEPH, HERC2, HERC4, HES1, HES6, HEXIM1, HEY1, HEY2, HEYL, HFE, HFM1, HGF, HGS, HHAT, HHEX, HHLA2, HIC1, HIF1A, HIF1AN, HIP1, HIPK2, HIVEP1, HIVEP2, HIVEP3, HJURP,
HJV, HK1, HK2, HKDC1, HLA-A, HLA-B, HLA-C, HLA-DOA, HLA-DOB, HLA-DQA1, HLA-DQB1, HLA-DRA, HLA-DRB1, HLA-DRB3, HLA-DRB5, HLA-E, HLA-G, HLCS, HM13, HMBS, HMGA1, HMGA2, HMGB1, HMGB2, HMGB3,
HMGB4, HMGCR, HMGCS2, HMGN2, HMGN5, HMMR, HMOX1, HNF1A, HNF1B, HNF4A, HNF4G, HNMT, HNRNPA1, HNRNPA2B1, HNRNPC, HNRNPDL, HNRNPF, HNRNPK, HNRNPL, HNRNPM, HNRNPR, HNRNPU, HOOK2, HOPX, HORMAD2,
HOXA1, HOXA10, HOXA11, HOXA4, HOXA5, HOXA6, HOXA7, HOXA9, HOXB1, HOXB13, HOXB2, HOXB3, HOXB4, HOXB5, HOXB7, HOXB8, HOXB9, HOXC10, HOXC11, HOXC6, HOXC8, HOXD1, HOXD10, HOXD11, HOXD13,
HOXD3, HP, HPD, HPGD, HPGDS, HPN, HPR, HPRT1, HPS1, HPS5, HPSE, HPX, HRAS, HRG, HRH1, HRH3, HRH4, HRNR, HS3ST2, HS3ST3A1, HS3ST3B1, HS6ST3, HSD11B1, HSD11B2, HSD17B1,
HSD17B12, HSD17B13, HSD17B2, HSD17B4, HSD17B6, HSD17B7, HSD3B1, HSDL2, HSF1, HSF2, HSP90AA1, HSP90AB1, HSP90B1, HSPA1A, HSPA1B, HSPA1L, HSPA2, HSPA4, HSPA5, HSPA8, HSPA9, HSPB1, HSPB2, HSPB3, HSPB8,
HSPD1, HSPE1, HSPG2, HSPH1, HTATIP2, HTN3, HTR1B, HTR2A, HTR3C, HTRA1, HTRA2, HTRA4, HTT, HUNK, HUS1, HUWE1, HVCN1, HYAL1, HYAL2, HYCC2, HYLS1, HYOU1, IAPP, IARS1, IBSP,
ICAM1, ICAM4, ICAM5, ICOS, ICOSLG, ID1, ID2, ID4, IDH1, IDH2, IDO1, IDS, IDUA, IFI16, IFI27, IFI30, IFI44, IFI6, IFIT3, IFIT5, IFITM1, IFITM10, IFITM3, IFNA1, IFNA13,
IFNA2, IFNAR1, IFNB1, IFNE, IFNG, IFNGR1, IFNGR2, IFNW1, IGBP1, IGDCC3, IGF1, IGF1R, IGF2, IGF2BP1, IGF2BP2, IGF2BP3, IGF2R, IGFBP1, IGFBP2, IGFBP3, IGFBP4, IGFBP5, IGFBP7, IGFBPL1, IGHMBP2,
IGSF1, IKBKB, IKBKE, IKBKG, IKZF2, IKZF3, IL10, IL11, IL12B, IL13, IL13RA2, IL15, IL15RA, IL16, IL17A, IL17B, IL17D, IL17F, IL17RB, IL18, IL18BP, IL18R1, IL19, IL1A, IL1B,
IL1R1, IL1RN, IL2, IL20, IL20RA, IL21, IL22, IL23A, IL23R, IL24, IL25, IL27, IL2RA, IL2RB, IL3, IL32, IL33, IL34, IL4, IL4R, IL5, IL6, IL6R, IL6ST, IL7,
IL7R, IL9, ILF2, ILF3, ILK, ILKAP, ILRUN, IMMP1L, IMMP2L, IMMT, IMP3, IMPDH1, IMPDH2, INAVA, INCENP, ING1, ING2, ING4, ING5, INHBB, INPP4B, INPP5D, INPP5F, INPP5J, INPP5K,
INPPL1, INS, INSIG2, INSM1, INSR, INSRR, INTS1, INTS10, INTS2, INTS6, INTU, IPO9, IQCC, IQGAP1, IQGAP3, IQSEC1, IQUB, IRAK1, IRF1, IRF2, IRF3, IRF4, IRF5, IRF6, IRF7,
IRF8, IRF9, IRS1, IRS2, IRS4, IRX2, IRX3, ISG15, ISG20, ISL1, ISOC1, IST1, ISYNA1, ITCH, ITFG1, ITGA1, ITGA11, ITGA2, ITGA2B, ITGA4, ITGA5, ITGA6, ITGA7, ITGAL, ITGAM,
ITGAV, ITGAX, ITGB1, ITGB2, ITGB3, ITGB3BP, ITGB4, ITGB5, ITGB6, ITGBL1, ITIH2, ITIH4, ITIH5, ITK, ITM2A, ITM2B, ITPKA, ITPR1, ITPR3, ITSN1, ITSN2, JAG1, JAG2, JAK1, JAK2,
JAK3, JMJD1C, JMJD6, JMJD7, JMY, JPH1, JPT1, JPT2, JTB, JUN, JUNB, JUND, JUP, KANK1, KANK2, KANSL1, KAT2A, KAT2B, KAT5, KAT6A, KAT6B, KAT7, KAT8, KBTBD11, KCNA1,
KCNA5, KCNH1, KCNH2, KCNH4, KCNH7, KCNH8, KCNIP3, KCNJ3, KCNK1, KCNK5, KCNK9, KCNMA1, KCNN3, KCNN4, KCTD1, KDM1A, KDM1B, KDM2A, KDM2B, KDM3A, KDM3B, KDM4A, KDM4B, KDM4C, KDM5A,
KDM5B, KDM5C, KDM6A, KDM6B, KDM7A, KDM8, KDR, KEAP1, KHDRBS1, KHDRBS3, KHSRP, KIDINS220, KIF11, KIF14, KIF15, KIF17, KIF18A, KIF1A, KIF1B, KIF20A, KIF20B, KIF22, KIF23, KIF26B, KIF2A,
KIF2C, KIF3C, KIF4A, KIF5A, KIF5B, KIFC1, KIN, KIR2DL3, KIR2DL5B, KIR2DS1, KIR2DS2, KIR3DL1, KIR3DL2, KISS1, KISS1R, KIT, KITLG, KL, KLB, KLC1, KLF10, KLF11, KLF15, KLF17, KLF2,
KLF4, KLF5, KLF6, KLF8, KLF9, KLHDC10, KLHDC7A, KLHDC7B, KLHL1, KLHL22, KLHL7, KLK1, KLK10, KLK11, KLK12, KLK13, KLK14, KLK15, KLK2, KLK3, KLK4, KLK5, KLK6, KLK7, KLK8,
KLK9, KLKB1, KLLN, KLRC4-KLRK1, KLRG1, KLRK1, KMT2A, KMT2B, KMT2C, KMT2D, KMT5A, KMT5B, KMT5C, KNG1, KPNA2, KPNA7, KRAS, KRIT1, KRR1, KRT1, KRT13, KRT14, KRT15, KRT17, KRT18,
KRT19, KRT2, KRT20, KRT5, KRT6A, KRT7, KRT8, KRT80, KRT81, KSR1, KYNU, L1CAM, L3MBTL1, L3MBTL2, L3MBTL3, LACTB, LAD1, LAG3, LALBA, LAMA5, LAMB3, LAMC2, LAMP1, LAMP2, LAMP3,
LAMTOR1, LAMTOR2, LAMTOR3, LAMTOR5, LANCL1, LAP3, LAPTM4B, LARP6, LARP7, LASP1, LATS1, LATS2, LBP, LBR, LBX1, LCN1, LCN2, LCOR, LCP1, LDHA, LDHAL6B, LDHB, LDHC, LDLR, LEF1,
LEKR1, LEP, LEPR, LEPROT, LETMD1, LGALS1, LGALS3, LGALS3BP, LGALS4, LGALS7, LGALS7B, LGALS8, LGALS9, LGALSL, LGMN, LGR4, LGR5, LGR6, LHB, LHCGR, LHX2, LHX6, LIAT1, LIF, LIFR,
LIG1, LIG3, LIG4, LILRB1, LILRB2, LIMA1, LIMD1, LIMD2, LIMK1, LIMK2, LIMS1, LIN28A, LIN28B, LIN7A, LIN9, LINGO2, LIPF, LIPG, LLGL1, LLGL2, LMLN, LMNA, LMNB1, LMO2, LMO4,
LMTK3, LMX1B, LNPEP, LOC100288966, LOC102723971, LOC102724023, LOC105371045, LONP1, LORICRIN, LOX, LOXL1, LOXL2, LOXL3, LOXL4, LPA, LPAR1, LPAR2, LPAR3, LPAR6, LPCAT1, LPIN1, LPL, LPO, LPP, LPXN,
LRATD2, LRG1, LRIG1, LRMDA, LRP1, LRP1B, LRP2, LRP5, LRP6, LRP8, LRPPRC, LRRC1, LRRC26, LRRC32, LRRC37A, LRRC37A2, LRRC3B, LRRC4, LRRC49, LRRC59, LRRC75B, LRRD1, LRRK2, LRTOMT, LSM1,
LSM2, LSP1, LSR, LSS, LTA, LTB, LTB4R, LTB4R2, LTBP3, LTBP4, LTBR, LTF, LUM, LXN, LY6D, LY6E, LY6K, LY75, LY75-CD302, LYN, LYPD4, LYPD5, LYVE1, LYZ, LZTFL1,
LZTS1, MACC1, MACF1, MACIR, MACROD1, MACROH2A1, MAD1L1, MAD2L1, MAD2L2, MADD, MAEA, MAEL, MAFK, MAGEA1, MAGEA12, MAGEA2, MAGEA2B, MAGEA3, MAGEA4, MAGEC2, MAGED2, MAGED4, MAGED4B, MAGEE2, MAGEF1
